Organism: Homo sapiens
Source: Enrichr library Rummagene signatures
Set type: gene sets mined from supplementary tables of open-access papers
Resource: https://rummagene.com/

Labelled up (1132):
AARSD1 ABCA1 ABCA5 ABCA7 ABCB4 ABCB6 ABCB9 ABHD3 ABLIM3 ACAN ACKR3 ACKR4 ACOT11 ACVR2B ACVRL1 ADAM19 ADAMTS2 ADAMTS4 ADAMTS9 ADGRB2 ADGRL3 ADGRV1 ADM ADORA1 ADRA1B
AFF4 AGAP1 AGMAT AHNAK AK4 AK4P3 AKR1B10 AKR1B15 AKR1C1 AKR1C2 AKR1C3 AKR1C4 ALDH1L1 ALDH5A1 ALDOA ALKBH6 AMH AMIGO2 AMOTL1 AMPD3 AMT ANAPC2 ANK3 ANKHD1 ANKHD1-EIF4EBP3
ANKRA2 ANKRD23 ANKRD37 ANKRD61 ANKZF1 ANXA1 ANXA2 ANXA2P2 AP3B1 AP4B1 APBB1IP APBB3 APOBEC3B APOBEC3D APOBEC3F APOBEC3G APOBEC3H APOL1 APOL2 APOL3 APOL4 ARAP3 ARFGEF3 ARHGAP29 ARHGAP33
ARHGAP35 ARHGEF37 ARID3A ARL10 ARRDC3 ARRDC4 ARTN ASB16 ASCL1 ASF1A ASF1B ASL ASPHD2 ASRGL1 ASTN1 ATG10 ATG16L2 ATP10A ATP13A2 ATP13A4 ATP6V1G2 ATP8B3 ATP9A AXIN2 AXL
B3GAT2 B3GNT3 B3GNT6 B4GALT7 BACH2 BAD BAIAP2L2 BCAN BDNF BICDL1 BLK BMP2 BMP6 BMP7 BNIP3 BNIP3L BORCS8 BRD8 BRICD5 C1QTNF2 C2CD3 CA9 CABYR CACNA1E CACNA2D3
CALB2 CALN1 CAPG CARHSP1 CASP1 CASTOR2 CASTOR3P CATSPER1 CAVIN3 CBLB CBX5 CCDC148 CCDC150 CCDC157 CCDC188 CCDC34 CCDC57 CCL20 CCL28 CCM2 CCN1 CCN2 CCN4 CCNB1 CCND3
CCNE2 CCNF CCNJL CCNL2 CCR1 CCR6 CD109 CD300C CD33 CD74 CD80 CD96 CDC20 CDC45 CDC6 CDCA2 CDCA3 CDCA5 CDH18 CDK3 CDKN1A CDKN2D CDSN CDT1 CDYL2
CEACAM21 CEMIP CEMIP2 CENATAC CENPF CENPH CENPI CENPM CENPT CENPW CEP120 CEP126 CEP131 CEP250 CEP72 CFAP119 CFAP20DC CFAP263 CFAP300 CFAP44 CHKB CHMP3 CHRFAM7A CHRNA7 CHST1
CHST5 CHST6 CHTF18 CKAP2L CLCF1 CLDN4 CLEC18A CLEC18B CLEC18C CLIP4 CLSPN CLSTN3 CLTB CLU CMPK2 CNDP1 CNIH3 CNTNAP1 CNTROB COL11A2 COL13A1 COL16A1 COL18A1 COL19A1 COL22A1
COL24A1 COL2A1 COL5A1 COL6A2 COL7A1 COL8A1 COL9A3 COMMD4 COQ4 CORO1A CORO2A CORO7 CPA4 CPNE7 CPT1B CRADD CRIM1 CRMP1 CSNK1A1 CSNK2A1 CSNK2A3 CT45A1 CT45A10 CT45A2 CT45A3
CT45A5 CT45A6 CT45A7 CT45A8 CT45A9 CTAGE1 CTAGE15 CTAGE4 CTAGE6 CTAGE8 CTAGE9 CTHRC1 CTNNA1 CTNNBIP1 CXADR CYP19A1 DACT1 DACT3 DCAF15 DCBLD2 DDAH1 DDAH2 DDIT4 DDX41 DDX46
DENND3 DEPDC1B DEPP1 DERL3 DGCR6 DGCR6L DGKG DHFR DHFR2 DIAPH1 DIRAS2 DMBT1 DMPK DMRTA1 DMXL1 DNA2 DNAH6 DNAH9 DNAJC25 DNAJC25-GNG10 DND1 DOCK5 DOK3 DPF1 DPF3
DPP3 DRC10 DRP2 DSN1 DYNC2I2 DYNLT3 E2F1 E2F2 E2F8 E4F1 EDARADD EFCAB11 EFCAB3 EFEMP2 EFNA3 EFR3B EGF EGR1 EHD3 EID3 EIF2S3 EIF2S3B ELL2 ELL3 ELMO3
EMC9 EME1 EMG1 EML1 EML6 ENC1 ENKD1 ENO1 ENO2 ENO3 EPHA2 EPHB2 EPHB3 EPPK1 ERRFI1 ESPL1 EXO1 EXPH5 F2R F2RL2 FABP6 FAM110A FAM111A FAM156A FAM156B
FAM174A FAM184A FAM193B FAM219A FANCA FANCG FANCI FAT2 FBF1 FBLIM1 FBN1 FBXL6 FBXO38 FBXO40 FBXW7 FCHSD1 FEM1C FGF5 FGFR2 FHOD1 FHOD3 FILIP1 FLNA FLNB FLRT1
FN1 FOS FOSB FOSL1 FOXD1 FOXRED1 FRG2 FRG2B FRG2C FRYL FRZB FSCN1 FSD1 FST FUT2 FUT2BP FXYD6 FXYD6P3 FZD8 GAB3 GADD45A GALE GALNT18 GAPDH GATA6
GBA1 GBE1 GCAT GCLM GCNT1 GCNT3 GFI1 GFPT2 GFRA1 GGT6 GIGYF1 GIMAP8 GINS2 GINS4 GIPR GLB1L2 GLB1L3 GLIPR1 GLRX GLYCTK GNB3 GNG11 GNRH1 GOLGA7B GPR135
GPR143 GPR162 GPR39 GPR65 GPRIN1 GRIK4 GRIN2A GRK6 GRM6 GSTT2 GSTT2B GYS1 H2AC20 HARS1 HARS2 HAUS5 HCN3 HDAC3 HERC3 HES1 HIF1A HILPDA HINT1 HJURP HK2
HLA-DQB1 HLA-DQB2 HLA-DRA HLA-DRB1 HLA-DRB3 HLA-DRB4 HLA-DRB5 HMGN2 HMGXB3 HMMR HOMER1 HPCAL1 HPSE HR HSD17B13 HSF4 HSPA4L HSPA9 HTRA1 ID1 ID3 IGFBP6 IGFN1 IGLL1 IGLL5
IGSF9 IKZF3 IL13RA2 IL16 IL22RA1 IL36RN IL7R INHA INPP5J INSIG2 INTU IPMK IQCC IQCJ-SCHIP1 IQGAP3 ITGA3 ITGA5 ITIH5 ITPR1 JMJD7 JMJD7-PLA2G4B JUNB KALRN KATNB1 KCNAB3
KCNC4 KCND1 KCNE5 KCNJ15 KCNK10 KCNN3 KCNN4 KCP KDM3A KDM4B KHDC1 KHDC1L KIAA0319 KIAA1210 KIAA1671 KIF11 KIF14 KIF24 KIF2C KIF4A KIF4B KIF5C KIF7 KIFC1 KIFC2
KLC3 KLF10 KLF4 KLHL17 KLHL29 KMT2A KREMEN2 KRT15 KRT75 KRT80 L1CAM L1TD1 LAMA3 LAMB3 LAT LAT2 LBX2 LCA5L LCAT LCTL LDHA LEKR1 LGI2 LHX1 LIF
LILRA1 LILRA2 LILRA3 LILRA4 LILRA6 LILRB1 LILRB2 LILRB5 LIME1 LMAN2 LMF2 LMLN LMNB1 LMNB2 LMO1 LMO2 LNPEP LOXL2 LOXL3 LPAR2 LRAT LRCH2 LRP2BP LRRC15 LRRC37A
LRRC37A2 LRRC37A3 LRRC37B LRRC45 LRRC73 LRRIQ1 LTB4R LTB4R2 LTBP1 LUC7L LY6G5B LYG1 LYPD1 LYZ MAGI1 MAGOHB MAMDC4 MAP1A MAP1B MAP2K1 MAP3K1 MAP3K13 MAP3K9 MAPK11 MAPK12
MASP1 MATCAP1 MDGA1 ME3 MEA1 MED7 MGAM MGAT1 MIA2 MICALL2 MINDY4 MKI67 MLLT11 MMP1 MMP3 MND1 MNS1 MPP2 MPP4 MPZ MPZL3 MRGPRX2 MRGPRX3 MRGPRX4 MROH6
MRPL22 MSH5 MSS51 MTMR11 MUSTN1 MXD3 MYBL2 MYH15 MYH8 MYL6 MYL9 MYLK3 MYO5B MYOF NAA40 NAIP NCAPG NCAPG2 NCAPH NCAPH2 NCKIPSD NDOR1 NDP NDRG1 NDRG4
NDUFA2 NEIL3 NEK10 NEK11 NEURL1B NEURL4 NFE2 NGFR NIPAL1 NMUR2 NOL4L NOS1AP NOTCH1 NPDC1 NR2F1 NR6A1 NRGN NRP1 NRXN3 NSFL1C NTSR1 NUDT18 NWD1 NYAP1 OCA2
OCLN ODAD3 OGFOD2 OLFML3 OR2A1 OR2A42 OR2AG1 OR2AG2 ORC1 ORC6 OSBPL6 OSCP1 OTOP1 OTUD7A OXCT2 P2RY2 P3H3 P4HA1 P4HA2 PABPC1L PALM2AKAP2 PAM PAPLN PARD6A PARM1
PASK PAX8 PCBP3 PCDH1 PCDH12 PCDHA10 PCDHA2 PCDHA5 PCDHA6 PCDHA8 PCDHB4 PCDHGA9 PCDHGB4 PCDHGB8P PCDHGC5 PCLAF PCSK6 PCSK7 PDE1C PDE2A PDE4DIP PDK1 PDLIM7 PELO PERM1
PFKFB4 PFKL PGAM1 PGAM4 PGK1 PGM2L1 PHACTR3 PHIP PHKG2 PHLDA2 PICK1 PIDD1 PIF1 PIGR PILRB PIM1 PIMREG PINLYP PKM PKMYT1 PLA2G4B PLAUR PLCD4 PLCE1 PLEC
PLEKHH2 PLEKHS1 PLK2 PLK3 PLOD1 PLXNA3 PLXNA4 PLXNB3 POC1A POC5 PODXL POLA2 POLD3 POLE POLR3G POU2F2 PPFIA4 PPP1R12C PPP1R13L PPP1R16A PPP1R9A PPP2R5B PRICKLE2 PRKAG2 PRKAR2B
PRKCH PROCA1 PROP1 PRR5L PRSS36 PRSS53 PRUNE2 PSMC3IP PTCD1 PTGES PTGES3L-AARSD1 PTGS1 PTK2B PTN PTPN22 PTPRC PTPRCAP PTPRN PVRIG RAB13 RAB20 RAB24 RAB26 RAB27B RAB36
RAB3B RAB43 RAB4B RAB7B RAC2 RAD54L RAD9A RANBP3L RASSF7 RBM10 RBM47 RDH5 RDM1 RECQL4 RELL2 RELT RFC2 RFC5 RFESD RGS14 RGS8 RHEBL1 RIBC1 RIMBP3 RIMBP3B
RIMBP3C RIMS3 RLF RMI1 RMND5B RNF103-CHMP3 RNF145 RNF182 RNF24 RNPEP ROBO4 RORC RP1L1 RRAS2 RRBP1 RRM1 RRM2 RSKR RTEL1 RTKN2 RTL9 RTN2 RTTN RUMY1 RUMY2
RUMY3 RUMY4 RYR2 S100A2 S100A4 SACK1D SAMD15 SAP25 SAP30 SAPCD1 SCN11A SCN2A SCN8A SCRG1 SCX SDSL SEC61G SEMA3A SEMA3B SEMA3D SEMA5A SEMA6B SERF1A SERF1B SERHL
SERHL2 SERPINB2 SERPIND1 SERPINE1 SERPINE2 SERTAD4 SETBP1 SFT2D2 SGMS2 SH3BP5L SH3RF2 SH3TC1 SH3TC2 SHC3 SHCBP1 SHROOM1 SIGLEC6 SIK1 SIRPB1 SIRPG SIVA1 SKA3 SKIDA1 SLAMF1 SLAMF7
SLAMF9 SLC12A5 SLC12A8 SLC14A1 SLC16A3 SLC16A8 SLC20A1 SLC22A4 SLC25A10 SLC25A34 SLC27A3 SLC2A1 SLC37A4 SLC44A5 SLC4A3 SLC4A4 SLC4A8 SLC52A3 SLC6A6 SLC9A5 SLC9A7 SLF1 SLIT3 SLX1A SLX1B
SLX4 SMAGP SMIM3 SMOC1 SMOX SNCAIP SNRNP25 SNX22 SOD3 SP140 SP140L SPAG4 SPARCL1 SPATA9 SPC24 SPC25 SPDL1 SPDYA SPDYE4 SPEG SPNS2 SPOCD1 SPOCK1 SPRR2A SPRR2B
SPRR2D SPRR2E SPRR2F SPRR2G SRA1 SREK1 SSBP2 SSUH2 SSX1 SSX2 SSX2B SSX3 SSX4 SSX4B SSX5 SSX6P SSX7 SSX8P SSX9P STAG3 STARD5 STARD8 STC1 STIMATE STON1
STON1-GTF2A1L STX1A SULT1A1 SULT1A2 SULT1A3 SULT1A4 SYN3 SYNE3 SYT11 SYTL2 TACC3 TAF1C TAOK2 TBC1D9B TBX19 TBX3 TCAF2 TCAF2C TCEA3 TCF19 TCIRG1 TCOF1 TDO2 TDRD9 TEDC1
TEDC2 TEKT4 TENT4A TENT5B TENT5C TEPSIN TERT TESPA1 TET1 TEX19 TEX9 TFF2 TFF3 TFPI TGFA TGFBI TGM1 THOC3 THOP1 THSD4 TK1 TLCD1 TLN2 TLR4 TLR7
TM4SF1 TM7SF2 TMED9 TMEM100 TMEM106C TMEM178B TMEM191B TMEM191C TMEM198 TMEM232 TMEM233 TMEM234 TMEM255B TMEM273 TMEM45A TNFAIP8 TNFRSF12A TNIP1 TNNI3 TNS1 TONSL TOX2 TPH1 TPI1 TPM2
TPO TRABD2B TRAF1 TRAPPC2 TREM1 TREX1 TRIM41 TRIM46 TRIM62 TRIO TRIP13 TRPV3 TSPAN17 TSSK4 TTC21A TTK TTLL7 TUBA1B TUBA4A TUBAL3 TUBB TUBB2A TUBB3 TUBB4B TUBB6
TUBG1 TXNDC17 TXNIP UBASH3B UBE2T UBR4 UBXN11 UCN2 UHRF1 UHRF2 UNC13A UNC13C UNKL UPK1A UPK1B UPK3BL1 UPP1 UQCRQ VDR VEGFA VIM VLDLR VOPP1 WDR54 WDR55
WDR62 WDR90 WDR91 WFDC1 WTIP WWP2 YJEFN3 YJU2B YTHDC2 ZDHHC11 ZDHHC11B ZFHX2 ZFP82 ZGLP1 ZGRF1 ZMAT2 ZNF329 ZNF354A ZNF354B ZNF365 ZNF385A ZNF483 ZNF486 ZNF506 ZNF679
ZNF722 ZNF735 ZNF8 ZNF804B ZNF878 ZNF880 ZWINT

Gene list: PMC7668614-pone.0242384.s067.xlsx-S10-Sp-435-to-1oT Up DN-Gene Symbol 1
Study: PMC7668614
